ZC3H18
Homo sapiens, miEAA, NPInter mature

microRNAs (6):
- hsa-miR-183-3p
- hsa-miR-10b-3p
- hsa-miR-106b-3p
- hsa-miR-218-1-3p
- hsa-miR-93-3p
- hsa-miR-31-5p
